# Cowden syndrome

Organism: Mus musculus
Source: Alliance of Genome Resources disease annotations
Evidence codes: TAS traceable author statement

A hamartoma syndrome characterized by multiple noncancerous, tumor-like growths (hamartomas) and an increased risk of certain forms of cancer, especially breast, thyroid and endometrium.

Associated genes (1):
- Pten (phosphatase and tensin homolog): implicated, TAS (Pten<tm2.1Gle>) PMID:20194734; TAS (Pten<tm1Hwu>) PMID:18757421; TAS (Pten<tm1Hwu>) PMID:12163417; 9 more

Further genes annotated to more specific terms (3):
- Akt1 (Akt serine/threonine kinase 1)
- Pik3ca (phosphatidylinositol-4,5-bisphosphate 3-kinase catalytic subunit alpha)
- Sec23b (SEC23 homolog B, COPII coat complex component)

Identifier: DOID:6457
Synonyms: CD; cerebellum dysplastic gangliocytoma; cerebellum dysplastic gangliocytomas; Cowden's disease; Cowden's syndrome; Cowden disease
Parent terms: is a hamartoma syndrome
Child terms with annotated genes: Cowden syndrome 1 (1); Cowden syndrome 5 (1); Cowden syndrome 6 (1); Cowden syndrome 7 (1)
